# hypochondrogenesis

Organism: Mus musculus
Source: Rat Genome Database disease ontology annotations
Evidence codes: IAGP association of genotype and phenotype; ISO sequence orthology

An osteochondrodysplasia that has material basis in a mutation in the COL2A1 gene which affects bone growth and results in a small body, hydrops fetalis, and abnormal ossification located in vertebral column or located in pelvis. The disease has symptom enlarged abdomen.

Genes annotated directly (1):
- Col2a1 (collagen, type II, alpha 1): IAGP from MouseDO; ISO from ClinVar PMID:17078022

Identifier: DOID:0080044
Parent terms: is a monogenic disease; is a osteochondrodysplasia
